hsa-miR-548c-5p
Homo sapiens, Harmonizome dataset TargetScan Predicted Conserved microRNA Targets

Link: http://www.targetscan.org/cgi-bin/targetscan/vert_70/targetscan.cgi?mirg=hsa-miR-548c-5p
Set type: microRNA
Association: target gene-microRNA associations predicted using conserved miRNA seed sequences
Measurement: association by computational motif search

Genes (664):
NTF3, WDR47, HECA, NFAT5, SRI, NR3C2, CLIP4, CECR2, ZDHHC20, SDF4, ANKH, LACTB2, UQCRB, NOTUM, ARHGAP42, RALA, U2AF2, BTG2, SETD2, ME1, DBI, MOSPD1, MAB21L2, BEND7, ADGRB3,
NCOA5, PRRC1, LEF1, SON, GPR155, TOLLIP, UBE2A, ACTN4, LRRC4B, PPARG, IGSF11, OAZ1, EPHA3, CCDC117, TMEM135, MAST3, NFKB1, ARID2, ATXN2, TOR1AIP1, LRRTM3, CSNK1E, STYX, POPDC1, MAPK6,
ACSL6, RETREG1, HMGN2, BTC, METAP1, ANAPC1, TCF12, CELF1, MIER1, MIDEAS, RHOT1, RAB1A, ANKRD10, CCNT2, CCNB1, TLK2, SPTBN1, RPS6KA6, FOXA1, BCL2L2, DDIT4, SH3BGRL, PIGX, TCEAL8, KLF15,
GCC2, BTG3, NRXN1, TAF4, RALGPS1, SPOCK3, ACAP2, CBX3, TUT7, CHD9, PREX1, FCGR2B, TMF1, C6orf89, RHOBTB1, LARP4, UBE4A, DLGAP2, MAML1, RESF1, ATXN2L, ZNF654, MMUT, NIPA2, CEP120,
PIAS3, NAA15, MRPS23, LHX2, LRP1B, TCAF1, MKRN2, GRB10, RGPD4, SLC6A14, FZD7, KLHL36, FAM114A1, POLR2H, MYCN, MECP2, SMCHD1, CNIH1, GNPTAB, ZNF608, PRKCI, HTR4, C8orf34, LMX1A, RGPD8,
ARMCX3, MKLN1, PITX2, FAM135A, PARP8, LRIG1, SOX18, SOX5, PIAS1, IRS1, GNA13, CCNA2, PAIP2B, MBNL2, PPP1R27, ILF3, TXLNG, KLF9, SEMA3C, ANP32B, FLT1, FAM193B, SPAG9, TTC13, AHSA2P,
RRAGD, PTPRG, NAV3, PPP1R2, SEC61A2, ATXN7, ZBTB11, CNR1, FLRT3, THSD7A, TOMM20, CAV1, SREK1, PXDN, UGDH, PRPF40A, ADK, MEIS2, ADARB1, SRSF3, ZDHHC21, ASXL2, LYSMD4, HMBOX1, HIVEP2,
CAMSAP2, CDH17, FAM133A, CYP3A4, S1PR1, NEGR1, RIMS1, EP300, OSBPL2, SLC24A3, ELL2, XPNPEP3, SAMTOR, PIGW, CDC42BPB, MAGT1, DMC1, DSTN, ABHD2, RGS7BP, ASCL1, ZNF395, ZCCHC10, FLYWCH2, TRPC1,
CHTOP, U2SURP, ADAMTS17, IVNS1ABP, NEDD4L, DIS3, SLC30A5, GABPA, MTF1, TOP2A, TRA2B, ZCCHC8, BOD1L1, TCF24, JAZF1, CCP110, SECISBP2L, IGSF3, KRIT1, PROM1, SFMBT2, SESTD1, BMI1, JARID2, COMMD3-BMI1,
DLG5, TXNDC15, KHSRP, ELOA, ETF1, ARL6IP6, PPP5C, ZFTA, RMND5A, TNKS2, REV3L, RYR3, BAZ2B, PAPOLG, GTF2E2, CRACD, PRDM1, MAFB, MATR3, GPD2, BRD1, UBQLN2, CEP350, ZNF503, YME1L1,
WASF2, SH2D1A, NUDT21, TIFAB, KITLG, INSM1, HOXB8, PROSER1, INTS6, PLEKHA8, VPS26A, TMED7, MCC, PRKAA1, ADAMTS9, DOCK2, EGR1, TFAP2A, NLK, SERINC5, TTC39C, FMNL2, DVL3, LRP2, ZFYVE26,
BRD3, RASSF8, SLC1A3, PPP3R1, CHD5, DUSP7, EEA1, TIMM17A, CEP19, ZCCHC14, PPP4R4, IL7, OSR1, PRNP, GRIP1, RGMB, NEFM, SMOC2, RAB6B, LY75, CD81, SUPT7L, FGF5, PGCKA1, SOX14,
CISD2, PRKAG2, UBE2K, NOL4, LSAMP, NOVA1, HLTF, TM9SF3, IPO11, PDCD6, KCMF1, MAPRE1, RAB2A, FAXC, ADAMTS1, DIP2B, FAM13B, CLEC4D, MEX3D, BRWD1, ZC3H6, PLPP5, CDS1, TADA1, CPSF6,
SMAD1, HYCC1, CLCA2, PEX3, PTGFRN, CCNG2, RHOBTB3, TMEM255A, PSMG1, ACSL3, GLYATL3, IL11, SEL1L3, UBE2D2, FLVCR2, CDIN1, SIX4, IPMK, HNRNPDL, RIC1, CHURC1, METTL8, RFC5, STAT3, N4BP2,
C6orf120, DDX5, MATN1, HOXB3, TMX3, PEX11B, GATAD1, FZD3, TNS1, EPDR1, KCNJ3, AUTS2, MPRIP, RAB11A, SLC7A8, LRRC56, MBLAC2, MBNL1, CELF5, SP3, SERBP1, CNTLN, VDR, FAT4, RHOQ,
NFYB, TNFRSF19, CTDSPL2, KAT6A, ANGEL2, ZSWIM6, PRELID3B, FOXG1, OTUD6B, USP25, BCL2L13, RAI14, CSNK1D, PPHLN1, ZIC1, LRRC8D, HDAC4, REEP5, ARHGEF3, ZFPM2, TNRC6C, ATG13, CDK6, ARCN1, SERTAD4,
MGAT4B, CAB39, PPM1L, NDC1, KLHDC10, FAM76B, GK, OSBPL11, BTF3L4, RPGRIP1L, NAP1L1, MKX, CCDC89, ATAD2, BAX, PLCXD3, MAML3, ZNF200, GAS7, MBD2, XIAP, IGF2BP3, NOTCH2, CACNA2D3, NACC2,
CLCN5, RAB7A, CADM1, ZBTB44, LCP1, MAP2K4, PHTF2, CCNY, ZEB2, STT3A, SPCS2, NUP50, TAOK3, ZMIZ1, CTCFL, DCUN1D3, KCNG3, TMCC3, SIK1, SIPA1L2, BICRAL, DIAPH2, CELF3, PKD2, PCLO,
HEATR1, ANAPC16, ETV1, PDE4D, GSE1, GJC1, ALS2, GULP1, ZNF148, PAXBP1, DLG3, ZFR, FLRT2, KDM5A, PPP2R5E, TBC1D12, MTPN, FIGN, OTX2, ZNF322, IRF1, RFXAP, MIMS1, ENPEP, HNRNPA2B1,
PPARGC1B, PLAT, GOLGA3, SELENOT, ANKIB1, C9orf40, STX7, EIF4H, TFDP2, PTP4A1, KMT2C, MTDH, PPP2CA, MTMR6, EIF2S2, CRPPA, YIPF5, ACVR2A, SOX11, ANKRD17, BLOC1S2, RIC8B, WIPF1, SCN1A, HNRNPA3,
EXOC5, KCNQ5, NHLH2, MYO10, KLF3, PHF21A, LIMS1, CAPN7, CLCN4, CD274, THRAP3, ZFHX3, DOT1L, CREBZF, HOMER1, TENM1, TGFB2, IKZF1, CUX1, SCD5, PRDM10, DPH6, DUSP9, KPNA4, C4orf46,
BCLAF3, TRAK2, C2CD2, L3MBTL4, ZFAND5, ZNF518B, TMTC1, CD44, IPO5, SLC31A1, STAG2, FRS2, TRAM2, PTCD3, BCL9, ARHGAP26, SLC7A11, SYNCRIP, PTCH1, ONECUT2, MTCL2, ALG9, INTS2, MIER3, SHISA2,
ZMYND11, MAST4, TNKS, G6PC1, KCNN3, TSHZ2, SCN3A, ARHGEF6, PHLDA1, DSC3, FRMPD4, CHD7, BRWD3, USP46, PTPRJ, ANKRD22, ELAVL1, PHIP, ATP6V0A2, GNAI3, LPP, LPIN1, RAB8B, SETD1B, GOPC,
SRCIN1, RSBN1, FBXO32, TOR1AIP2, FAM53B, PBX2, TNRC6B, MAP4K4, GDNF, MYT1L, IKZF2, CSNK1G1, MTPAP, ZBTB39, SLC25A30, UBASH3B, DYNC1LI2, ZBTB34, SLC23A2, SLC5A3, SYT4, ITIH5, PARM1, DCTN5, PCGF3,
ZBTB21, ATXN7L1, MYO5A, TNPO1, MTMR3, GPCPD1, ULK2, DCUN1D5, FAM168B, GATAD2B, MAFG, NCOA1, MAF, RUNX1T1, CACUL1, HBEGF, MCTP2, IL6ST, MGAT4A, ING5, FNDC3B, QKI, ABCA5, DENND1B, E2F3,
VAPA, ACVR2B, THRB, C11orf87, CPLX2, LIFR, KPNA1, AP1S3, CAPRIN1, BCL11B, DOCK3, TCF4, SREK1IP1, DCP1A, ZNF831, IGF1, PRTG, CCDC71L, DNAJC3, RORA, CCDC50, TEAD1, STRN, NUS1, PURB,
GLIPR1, SMAD4, PCNX1, DDHD1, KLHL3, LCOR, SHANK2, ARK2N, PDE5A, HS2ST1, USP37, MED1, C1orf21, NFIA
